Gene set: regulation of neurotransmitter secretion (GO:0046928)
Species: Caenorhabditis elegans
Database: WormEnrichr library GO Biological Process AutoRIF
Set type: genes linked to the term through PubMed papers that mention both

Genes (119):
- aak-2 (5'-AMP-activated protein kinase catalytic subunit alpha-2)
- ace-1 (Acetylcholinesterase 1)
- ace-2 (Carboxylic ester hydrolase)
- ace-3 (Carboxylic ester hydrolase)
- acr-11 (AcetylCholine Receptor)
- acr-12 (AcetylCholine Receptor)
- acr-14 (AcetylCholine Receptor)
- acr-16 (Acetylcholine receptor subunit alpha-type acr-16)
- acr-19 (AcetylCholine Receptor)
- acr-2 (Acetylcholine receptor subunit beta-type acr-2)
- acr-20 (AcetylCholine Receptor)
- acr-21 (AcetylCholine Receptor)
- acr-6 (AcetylCholine Receptor)
- acr-7 (Acetylcholine receptor subunit alpha-type acr-7)
- aex-3 (MAP kinase-activating death domain protein)
- age-1 (Phosphatidylinositol 3-kinase age-1)
- amx-2 (monoamine oxidase)
- anmt-1 (Nicotinamide N-methyltransferase)
- C56E6.2 (Ras-related protein Rab-21)
- casy-1 (Calsyntenin C-terminal domain-containing protein;Secreted calsyntenin-1)
- ced-10 (Ras-related protein ced-10)
- ceh-28 (Homeobox protein ceh-28)
- cha-1 (Choline O-acetyltransferase)
- ckk-1 (Calcium/calmodulin-dependent protein kinase kinase)
- cmd-1 (Calmodulin;EF-hand domain-containing protein)
- cmk-1 (Calcium/calmodulin-dependent protein kinase type 1)
- crh-1 (CREB homolog crh-1)
- ctl-1 (Catalase-2)
- ctl-3 (Catalase)
- daf-12 (Nuclear hormone receptor HR3;Nuclear hormone receptor family member daf-12)
- daf-16 (Forkhead box protein O)
- daf-18 (Phosphatidylinositol 3,4,5-trisphosphate 3-phosphatase and dual-specificity protein phosphatase daf-18)
- daf-2 (Insulin-like receptor subunit beta;Protein kinase domain-containing protein;receptor protein-tyrosine kinase)
- daf-7 (Dauer larva development regulatory growth factor daf-7)
- dat-1 (Sodium-dependent dopamine transporter)
- dbl-1 (Protein dbl-1)
- dnj-17 (DnaJ homolog subfamily C member 21)
- dop-1 (Dopamine receptor 1)
- dop-2 (Dopamine receptor 2)
- dop-3 (Dopamine receptor 3)
- eat-4 (Major facilitator superfamily (MFS) profile domain-containing protein;putative vesicular glutamate transporter eat-4)
- egl-17 (uncharacterized protein)
- egl-3 (Neuroendocrine convertase 2)
- F44E2.3 (uncharacterized protein)
- F46C5.9 (WD_REPEATS_REGION domain-containing protein)
- flp-17 (FMRF-Like Peptide)
- flp-2 (SPREPIRF-amide)
- flp-21 (GLGPRPLRF-amide)
- flp-5 (GAKFIRF-amide)
- gbb-1 (G-protein coupled receptors family 3 profile domain-containing protein;Gamma-aminobutyric acid type B receptor subunit 1)
- gbb-2 (Gamma-aminobutyric acid type B receptor subunit 2)
- gcy-33 (Soluble guanylate cyclase gcy-33;guanylate cyclase)
- gcy-35 (Guanylate cyclase domain-containing protein;Soluble guanylate cyclase gcy-35)
- gcy-36 (Soluble guanylate cyclase gcy-36)
- glb-5 (Globin domain-containing protein)
- glr-1 (Glutamate receptor 1)
- goa-1 (Guanine nucleotide-binding protein G(o) subunit alpha)
- gpb-1 (Guanine nucleotide-binding protein subunit beta-1;WD_REPEATS_REGION domain-containing protein)
- gpx-6 (Glutathione peroxidase)
- gpx-8 (pseudo)
- grk-2 (G protein-coupled receptor kinase 2)
- gst-8 (putative glutathione S-transferase 8)
- hif-1 (Hypoxia-inducible factor 1;PAS domain-containing protein)
- hsp-16.2 (Heat shock protein hsp-16.2;SHSP domain-containing protein)
- hsp-4 (Endoplasmic reticulum chaperone BiP homolog;Heat shock 70 kDa protein D)
- hsp-6 (Heat shock protein hsp-6)
- hsp-70 (Heat shock protein 70)
- irx-1 (Putative iroquois-class homeodomain protein irx-1)
- let-60 (Ras protein let-60)
- lev-1 (Acetylcholine receptor subunit beta-type lev-1)
- lev-8 (AcetylCholine Receptor)
- lin-12 (lin-12/Notch intracellular domain)
- lin-45 (Raf homolog serine/threonine-protein kinase)
- lips-6 (LIPaSe related)
- madd-4 (Protein madd-4)
- mdt-28 (Coiled-coil domain-containing protein mdt-28)
- mtl-1 (Metallothionein-1)
- mtl-2 (Metallothionein-2)
- nca-2 (Ion transport domain-containing protein)
- nhr-1 (Nuclear hormone receptor family member nhr-1;Nuclear receptor domain-containing protein)
- nlp-14 (Neuropeptide-Like Protein)
- nlp-18 (Neuropeptide-Like Protein)
- nlp-9 (Neuropeptide-Like Protein)
- npr-1 (Neuropeptide receptor npr-1)
- nprl-2 (Nitrogen permease regulator 2)
- ocr-2 (Ion transport domain-containing protein)
- oig-1 (Immunoglobulin domain-containing protein oig-1)
- osm-11 (Notch ligand osm-11)
- rab-3 (Ras-related protein Rab-3)
- rho-1 (Ras-like GTP-binding protein rhoA)
- ric-3 (Resistance to inhibitors of cholinesterase protein 3)
- rol-6 (Cuticle collagen rol-6)
- sax-7 (Fibronectin type-III domain-containing protein;Neuroglian)
- ser-1 (G-protein coupled receptors family 1 profile domain-containing protein)
- ser-3 (G-protein coupled receptors family 1 profile domain-containing protein)
- ser-6 (G-protein coupled receptors family 1 profile domain-containing protein)
- ser-7 (G-protein coupled receptors family 1 profile domain-containing protein)
- sir-2.1 (NAD-dependent protein deacetylase sir-2.1)
- skn-1 (BZIP domain-containing protein;Protein skinhead-1)
- slo-1 (BK channel;Calcium-activated potassium channel slo-1)
- sod-5 (Superoxide dismutase)
- ssu-1 (Sulfotransferase ssu-1)
- swip-10 (Metallo-beta-lactamase domain-containing protein 1)
- tbh-1 (Tyramine beta-hydroxylase)
- tph-1 (Biopterin-dependent aromatic amino acid hydroxylase family profile domain-containing protein)
- tsp-17 (Tetraspanin-17)
- unc-13 (Phorbol ester/diacylglycerol-binding protein unc-13;Protein kinase C)
- unc-25 (Glutamate decarboxylase;Glutamate decarboxylase 1)
- unc-29 (Acetylcholine receptor subunit beta-type unc-29)
- unc-3 (Transcription factor unc-3)
- unc-38 (Acetylcholine receptor subunit alpha-type unc-38)
- unc-44 (AO66 ankyrin;Ankyrin-2;Trans-sialidase;UNC-44;ZU5 domain-containing protein)
- unc-49 (Gamma-aminobutyric acid receptor subunit beta;Neur_chan_memb domain-containing protein;Neurotransmitter-gated ion-channel ligand-binding domain-containing protein;Neurotransmitter-gated ion-channel transmembrane domain-containing protein;uncharacterized protein)
- unc-50 (Protein unc-50)
- unc-55 (Nuclear hormone receptor unc-55)
- unc-63 (Acetylcholine receptor subunit alpha-type unc-63)
- unc-77 (Sodium leak channel NALCN)
- zag-1 (Zinc finger E-box-binding homeobox protein zag-1)
- zip-2 (Transcription factor zip-2)
